GO term: Cul4A-RING E3 ubiquitin ligase complex
Species: Sus scrofa
Database: Gene Ontology annotations
Description: A ubiquitin ligase complex in which a cullin from the Cul4A subfamily and a RING domain protein form the catalytic core; substrate specificity is conferred by an adaptor protein.
Identifier: GO:0031464
Synonyms: CDL4 complex; CRL4 complex; cullin-RING ligase 4A; DCX complex
Parent terms: is a Cul4-RING E3 ubiquitin ligase complex
Aspect: cellular component
Evidence codes: IBA biological aspect of ancestor; IEA electronic annotation

Genes annotated directly (5):
- CUL4A (cullin 4A): part of, IBA
- TRPC4AP (transient receptor potential cation channel subfamily C member 4 associated protein): part of, IEA; IBA
- ARIH1 (ariadne RBR E3 ubiquitin protein ligase 1): colocalizes with, IEA
- CRBN (cereblon): part of, IBA; IEA
- ERCC8 (ERCC excision repair 8, CSA ubiquitin ligase complex subunit): part of, IBA; IEA

Genes annotated directly: part of, IEA (9):
DCAF15, WDTC1, RBX1, COP1, DCAF1, DTL, GLMN, DET1, DDA1
